Organism: Homo sapiens
Source: RegNetwork

Targets (4):
- SIAH1 (siah E3 ubiquitin protein ligase 1)
- SIAH2 (siah E3 ubiquitin protein ligase 2)
- TRAF2 (TNF receptor associated factor 2)
- USP7 (ubiquitin specific peptidase 7)

Regulator: PEG3 (paternally expressed 3)
